Organism: Sus scrofa
Source: Gene Ontology annotations
Aspect: biological process
Evidence codes: IBA biological aspect of ancestor; IEA electronic annotation; ISS sequence or structural similarity

Genes annotated directly (7):
- MYOG (myogenin): involved in, IBA; IEA; ISS
- MYF5 (myogenic factor 5): involved in, IBA
- MEF2C (myocyte enhancer factor 2C): involved in, ISS
- AKIRIN1 (akirin 1): involved in, IBA; IEA
- IGFBP3 (insulin like growth factor binding protein 3): involved in, IEA; ISS
- MYF6 (myogenic factor 6): involved in, IBA
- MYOD1 (myogenic differentiation 1): involved in, IBA

Genes annotated directly: involved in, IEA (7):
HIF1AN, XKR8, KAT5, MAP3K5, SOX4, SMYD1, LRRC8A

GO term: positive regulation of myoblast differentiation
Any process that activates or increases the frequency, rate or extent of myoblast differentiation. A myoblast is a mononucleate cell type that, by fusion with other myoblasts, gives rise to the myotubes that eventually develop into skeletal muscle fibers.
Identifier: GO:0045663
Synonyms: up regulation of myoblast differentiation; up-regulation of myoblast differentiation; upregulation of myoblast differentiation
Parent terms: is a positive regulation of cell differentiation; is a regulation of myoblast differentiation
Regulates: positively regulates myoblast differentiation
